# methyl-CpG binding

Organism: Gallus gallus
Source: Gene Ontology annotations
Aspect: molecular function
Evidence codes: IBA biological aspect of ancestor; IEA electronic annotation; ISS sequence or structural similarity

Binding to a methylated cytosine/guanine dinucleotide.

Genes annotated directly (3):
- CDX1 (caudal type homeobox 1): enables, ISS
- CXXC5 (CXXC finger protein 5): enables, IBA; IEA
- A0A8V0XQE2: enables, IBA

Genes annotated directly: enables, IEA (14):
- CDX2 (caudal type homeobox 2)
- DNMT1 (DNA methyltransferase 1)
- HOXB13 (homeobox B13)
- LHX4 (LIM homeobox 4)
- LRWD1 (leucine rich repeats and WD repeat domain containing 1)
- MBD3 (methyl-CpG binding domain protein 3)
- PRMT5 (protein arginine methyltransferase 5)
- TET1 (tet methylcytosine dioxygenase 1)
- TET3 (tet methylcytosine dioxygenase 3)
- UHRF1 (ubiquitin like with PHD and ring finger domains 1)
- WDR77 (WD repeat domain 77)
- ZBTB21 (zinc finger and BTB domain containing 21)
- ZBTB33 (zinc finger and BTB domain containing 33)
- ZBTB38 (zinc finger and BTB domain containing 38)

Identifier: GO:0008327
Parent terms: is a nucleotide binding; is a sequence-specific DNA binding
